# vasodilation (GO:0042311)

Organism: Homo sapiens
Source: miEAA, GO Annotations indirect mature

microRNAs (309):
hsa-miR-1-3p, hsa-miR-101-3p, hsa-miR-106a-5p, hsa-miR-106b-5p, hsa-miR-1200, hsa-miR-1208, hsa-miR-122-5p, hsa-miR-1224-3p, hsa-miR-1227-3p, hsa-miR-1228-3p, hsa-miR-1236-3p, hsa-miR-1237-3p, hsa-miR-124-3p, hsa-miR-1248, hsa-miR-1255a, hsa-miR-1255b-5p, hsa-miR-1266-3p, hsa-miR-1266-5p, hsa-miR-1273h-3p, hsa-miR-1277-5p, hsa-miR-128-3p, hsa-miR-1285-5p, hsa-miR-129-5p, hsa-miR-1299, hsa-miR-1303,
hsa-miR-1304-3p, hsa-miR-1305, hsa-miR-130a-3p, hsa-miR-130b-3p, hsa-miR-130b-5p, hsa-miR-142-3p, hsa-miR-143-3p, hsa-miR-144-3p, hsa-miR-1468-3p, hsa-miR-146a-5p, hsa-miR-146b-3p, hsa-miR-147a, hsa-miR-148b-3p, hsa-miR-150-5p, hsa-miR-151a-5p, hsa-miR-151b, hsa-miR-155-5p, hsa-miR-16-1-3p, hsa-miR-17-5p, hsa-miR-1827, hsa-miR-186-3p, hsa-miR-18a-3p, hsa-miR-1908-3p, hsa-miR-190a-3p, hsa-miR-1910-3p,
hsa-miR-1913, hsa-miR-200a-5p, hsa-miR-200b-5p, hsa-miR-200c-3p, hsa-miR-205-3p, hsa-miR-20a-5p, hsa-miR-20b-5p, hsa-miR-212-5p, hsa-miR-216a-3p, hsa-miR-216a-5p, hsa-miR-216b-3p, hsa-miR-222-5p, hsa-miR-223-5p, hsa-miR-224-3p, hsa-miR-2276-5p, hsa-miR-24-3p, hsa-miR-2681-5p, hsa-miR-27a-3p, hsa-miR-27b-3p, hsa-miR-298, hsa-miR-301a-3p, hsa-miR-301b-3p, hsa-miR-302a-3p, hsa-miR-302a-5p, hsa-miR-302b-3p,
hsa-miR-302c-3p, hsa-miR-302d-3p, hsa-miR-302e, hsa-miR-30a-3p, hsa-miR-30d-3p, hsa-miR-30e-3p, hsa-miR-3120-5p, hsa-miR-3121-3p, hsa-miR-3135b, hsa-miR-3155a, hsa-miR-3155b, hsa-miR-3156-3p, hsa-miR-3160-3p, hsa-miR-3173-5p, hsa-miR-324-3p, hsa-miR-329-3p, hsa-miR-335-3p, hsa-miR-335-5p, hsa-miR-3609, hsa-miR-3612, hsa-miR-362-3p, hsa-miR-3620-3p, hsa-miR-3622a-5p, hsa-miR-3652, hsa-miR-3664-3p,
hsa-miR-3665, hsa-miR-3666, hsa-miR-367-5p, hsa-miR-3672, hsa-miR-3678-3p, hsa-miR-3679-3p, hsa-miR-3681-3p, hsa-miR-371a-5p, hsa-miR-371b-5p, hsa-miR-372-3p, hsa-miR-372-5p, hsa-miR-373-3p, hsa-miR-373-5p, hsa-miR-377-3p, hsa-miR-378j, hsa-miR-3911, hsa-miR-3926, hsa-miR-3934-5p, hsa-miR-3941, hsa-miR-410-3p, hsa-miR-412-3p, hsa-miR-4252, hsa-miR-4255, hsa-miR-4256, hsa-miR-4258,
hsa-miR-4269, hsa-miR-4295, hsa-miR-4297, hsa-miR-4301, hsa-miR-432-5p, hsa-miR-4324, hsa-miR-4423-5p, hsa-miR-4430, hsa-miR-4448, hsa-miR-4487, hsa-miR-4495, hsa-miR-449b-3p, hsa-miR-4518, hsa-miR-452-5p, hsa-miR-4524a-3p, hsa-miR-454-3p, hsa-miR-454-5p, hsa-miR-455-3p, hsa-miR-4649-3p, hsa-miR-4659a-3p, hsa-miR-4659b-3p, hsa-miR-466, hsa-miR-4668-3p, hsa-miR-4672, hsa-miR-4676-3p,
hsa-miR-4682, hsa-miR-4691-5p, hsa-miR-4694-3p, hsa-miR-4695-5p, hsa-miR-4708-5p, hsa-miR-4709-3p, hsa-miR-4710, hsa-miR-4722-5p, hsa-miR-4727-5p, hsa-miR-4731-5p, hsa-miR-4750-3p, hsa-miR-4753-3p, hsa-miR-4757-5p, hsa-miR-4763-5p, hsa-miR-4768-5p, hsa-miR-4770, hsa-miR-4778-5p, hsa-miR-4782-5p, hsa-miR-4786-3p, hsa-miR-4786-5p, hsa-miR-4796-3p, hsa-miR-4797-5p, hsa-miR-483-3p, hsa-miR-484, hsa-miR-495-5p,
hsa-miR-496, hsa-miR-5001-3p, hsa-miR-5003-3p, hsa-miR-5007-5p, hsa-miR-5011-5p, hsa-miR-504-3p, hsa-miR-505-5p, hsa-miR-5089-5p, hsa-miR-511-3p, hsa-miR-512-3p, hsa-miR-513a-5p, hsa-miR-516b-5p, hsa-miR-5186, hsa-miR-5193, hsa-miR-519d-3p, hsa-miR-520a-3p, hsa-miR-520b-3p, hsa-miR-520c-3p, hsa-miR-520d-3p, hsa-miR-520e-3p, hsa-miR-520g-3p, hsa-miR-520h, hsa-miR-522-3p, hsa-miR-526b-3p, hsa-miR-532-3p,
hsa-miR-543, hsa-miR-544a, hsa-miR-544b, hsa-miR-545-5p, hsa-miR-548aa, hsa-miR-548ah-5p, hsa-miR-548ap-3p, hsa-miR-548as-3p, hsa-miR-548at-3p, hsa-miR-548av-5p, hsa-miR-548ay-3p, hsa-miR-548c-3p, hsa-miR-548k, hsa-miR-548l, hsa-miR-548p, hsa-miR-548s, hsa-miR-548t-3p, hsa-miR-550b-2-5p, hsa-miR-552-3p, hsa-miR-558, hsa-miR-5581-5p, hsa-miR-5589-5p, hsa-miR-5591-3p, hsa-miR-5706, hsa-miR-574-5p,
hsa-miR-593-3p, hsa-miR-603, hsa-miR-6088, hsa-miR-616-5p, hsa-miR-619-5p, hsa-miR-630, hsa-miR-640, hsa-miR-644a, hsa-miR-6499-3p, hsa-miR-650, hsa-miR-6501-5p, hsa-miR-6504-3p, hsa-miR-6506-5p, hsa-miR-6511a-5p, hsa-miR-6514-3p, hsa-miR-6515-3p, hsa-miR-6516-5p, hsa-miR-660-3p, hsa-miR-665, hsa-miR-6715a-3p, hsa-miR-6715b-3p, hsa-miR-6715b-5p, hsa-miR-6738-3p, hsa-miR-6744-3p, hsa-miR-6744-5p,
hsa-miR-6747-3p, hsa-miR-6749-3p, hsa-miR-6754-3p, hsa-miR-6768-5p, hsa-miR-6771-3p, hsa-miR-6778-3p, hsa-miR-6790-3p, hsa-miR-6792-3p, hsa-miR-6799-3p, hsa-miR-6802-3p, hsa-miR-6807-5p, hsa-miR-6808-5p, hsa-miR-6809-3p, hsa-miR-6812-3p, hsa-miR-6813-3p, hsa-miR-6817-3p, hsa-miR-6818-3p, hsa-miR-6821-3p, hsa-miR-6832-3p, hsa-miR-6833-3p, hsa-miR-6839-5p, hsa-miR-6840-3p, hsa-miR-6840-5p, hsa-miR-6849-3p, hsa-miR-6850-3p,
hsa-miR-6864-3p, hsa-miR-6865-3p, hsa-miR-6867-5p, hsa-miR-6868-3p, hsa-miR-6869-3p, hsa-miR-6872-3p, hsa-miR-6873-3p, hsa-miR-6875-3p, hsa-miR-6878-3p, hsa-miR-6888-3p, hsa-miR-6892-3p, hsa-miR-6893-5p, hsa-miR-6894-3p, hsa-miR-6894-5p, hsa-miR-6895-3p, hsa-miR-7110-3p, hsa-miR-7151-3p, hsa-miR-7154-5p, hsa-miR-744-3p, hsa-miR-769-5p, hsa-miR-7855-5p, hsa-miR-7976, hsa-miR-8054, hsa-miR-8055, hsa-miR-8060,
hsa-miR-8485, hsa-miR-892c-3p, hsa-miR-92a-1-5p, hsa-miR-92a-3p, hsa-miR-93-5p, hsa-miR-940, hsa-miR-942-3p, hsa-miR-942-5p, hsa-miR-944
